Organism: Mus musculus
Source: RegNetwork

Targets (35):
- Apc (APC, WNT signaling pathway regulator)
- Cyp19a1 (cytochrome P450, family 19, subfamily a, polypeptide 1)
- Cyp7a1 (cytochrome P450, family 7, subfamily a, polypeptide 1)
- Esr2 (estrogen receptor 2 (beta))
- Esrrb (estrogen related receptor, beta)
- Esrrg (estrogen-related receptor gamma)
- Gnrh1 (gonadotropin releasing hormone 1)
- Hnf4a (hepatic nuclear factor 4, alpha)
- Med1 (mediator complex subunit 1)
- Nr0b1 (nuclear receptor subfamily 0, group B, member 1)
- Nr0b2 (nuclear receptor subfamily 0, group B, member 2)
- Nr1d1 (nuclear receptor subfamily 1, group D, member 1)
- Nr1d2 (nuclear receptor subfamily 1, group D, member 2)
- Nr1h3 (nuclear receptor subfamily 1, group H, member 3)
- Nr1h4 (nuclear receptor subfamily 1, group H, member 4)
- Nr1i2 (nuclear receptor subfamily 1, group I, member 2)
- Nr1i3 (nuclear receptor subfamily 1, group I, member 3)
- Nr2c2ap (nuclear receptor 2C2-associated protein)
- Nr2e1 (nuclear receptor subfamily 2, group E, member 1)
- Nr2f6 (nuclear receptor subfamily 2, group F, member 6)
- Nr4a1 (nuclear receptor subfamily 4, group A, member 1)
- Nr4a2 (nuclear receptor subfamily 4, group A, member 2)
- Nr5a1 (nuclear receptor subfamily 5, group A, member 1)
- Nrbf2 (nuclear receptor binding factor 2)
- Ppard (peroxisome proliferator activator receptor delta)
- Pparg (peroxisome proliferator activated receptor gamma)
- Rarg (retinoic acid receptor, gamma)
- Rorc (RAR-related orphan receptor gamma)
- Rxra (retinoid X receptor alpha)
- Rxrb (retinoid X receptor beta)
- Scarb1 (scavenger receptor class B, member 1)
- Sox9 (SRY (sex determining region Y)-box 9)
- Tbx19 (T-box 19)
- Thrb (thyroid hormone receptor beta)
- Vdr (vitamin D (1,25-dihydroxyvitamin D3) receptor)

Regulator: Nr5a2 (nuclear receptor subfamily 5, group A, member 2)
